Organism: Homo sapiens
Source: miEAA, miRPathDB GO Cellular component mature

microRNAs (2):
hsa-miR-10a-5p, hsa-let-7b-5p

microRNA set: preribosome small subunit precursor
